AK6 (Homo sapiens): relations recorded in curated interaction databases

AK6 interacts with ATXN7L3 (IntAct) [PMID 28514442]; AURKB (BioGRID) [PMID 31586073]; BCAR1 (BioGRID) [PMID 33001583]; CEBPB (HPRD) [PMID 10821850]; CLEC16A (BioGRID) [PMID 36538041]; COIL (IntAct/HPRD) [PMID 16079131]; CUL3 (BioGRID) [PMID 35563538]; DUSP12 (BioGRID) [PMID 27432908]; DUSP13A (BioGRID) [PMID 27432908]; DUSP13B (BioGRID) [PMID 27432908]; DUSP21 (BioGRID) [PMID 27432908]; DUSP23 (BioGRID) [PMID 27432908]; DUSP28 (BioGRID) [PMID 27432908]; EEF1A1 (HPRD) [PMID 16169070]; ELF3 (HPRD) [PMID 10821850]; FBLN1 (IntAct) [PMID 21988832]; GALNT6 (IntAct) [PMID 21988832]; HCFC1 (HPRD) [PMID 7597030]; HSF1 (HPRD) [PMID 10821850]; HSPA1A (BioGRID) [PMID 32687490]; HSPA1B (BioGRID) [PMID 32687490]; HSPA7 (BioGRID) [PMID 32687490]; HSPA8 (BioGRID) [PMID 32687490]; KAT2A (HPRD) [PMID 11406595]; KAT2B (HPRD) [PMID 9674425, 11564863, 12601814].
AK6 interacts with KMT2A (HPRD) [PMID 10821850]; KPNA1 (HPRD) [PMID 16713569]; KPNA6 (HPRD) [PMID 16713569]; LAMTOR5 (IntAct) [PMID 25416956]; LRRK2 (IntAct) [PMID 31046837]; MYCL (IntAct) [PMID 28514442]; NDRG1 (IntAct) [PMID 25416956]; NR2C2 (BioGRID) [PMID 30463901]; PSPC1 (IntAct) [PMID 20974138]; RBM48 (HPRD) [PMID 16169070]; RNF138 (HPRD) [PMID 16713569]; RPS14 (IntAct/HPRD) [PMID 16189514, 25416956, 28514442]; SF3B3 (HPRD) [PMID 11406595, 11564863, 12601814]; SPRTN (BioGRID) [PMID 33567341]; SUPT3H (HPRD) [PMID 9674425, 11406595, 11564863, 12601814]; SUPT7L (HPRD) [PMID 11564863]; TADA1 (IntAct/HPRD) [PMID 11564863, 28514442]; TADA2A (HPRD) [PMID 9674425]; TADA2B (IntAct) [PMID 28514442]; TADA3 (HPRD) [PMID 9674425, 11406595, 11564863]; TAF1 (HPRD) [PMID 11564863, 14580349]; TAF10 (HPRD) [PMID 9674425, 11406595, 11564863, 14580349]; TAF12 (HPRD) [PMID 9674425, 11406595, 11564863, 12601814]; TAF2 (HPRD) [PMID 11406595, 11564863, 12601814, 14580349]; TAF4 (HPRD) [PMID 11406595, 11564863, 12601814].
AK6 interacts with TAF5 (HPRD) [PMID 9045704, 11406595, 11564863, 12601814]; TAF5L (HPRD) [PMID 9674425, 11406595, 11564863, 12601814]; TAF6 (HPRD) [PMID 7597030, 9045704, 11406595, 11564863, 12601814]; TAF6L (IntAct/HPRD) [PMID 9674425, 11406595, 11564863, 12601814, 28514442]; TAF7 (HPRD) [PMID 11564863, 14580349]; TAF7L (IntAct) [PMID 28514442]; TAF8 (IntAct/HPRD) [PMID 14580349, 28514442]; TBP (HPRD) [PMID 11564863]; TFEB (IntAct) [PMID 28514442]; TP53 (HPRD) [PMID 7761466]; TRPC5 (IntAct) [PMID 28514442]; TRRAP (HPRD) [PMID 11406595, 11564863, 12601814]; UBA1 (HPRD) [PMID 16713569]; UNC93B1 (IntAct/BioGRID) [PMID 30833792].